# Ascorbic Acid Deficiency

Organism: Homo sapiens
Source: Rat Genome Database disease ontology annotations
Evidence codes: ISO sequence orthology

A condition due to a dietary deficiency of ascorbic acid (vitamin C), characterized by malaise, lethargy, and weakness. As the disease progresses, joints, muscles, and subcutaneous tissues may become the sites of hemorrhage. Ascorbic acid deficiency frequently develops into SCURVY in young children fed unsupplemented cow's milk exclusively during their first year. It develops also commonly in chronic alcoholism. (Cecil Textbook of Medicine, 19th ed, p1177)

Genes annotated directly (2):
- GULOP (gulonolactone (L-) oxidase, pseudogene): ISO from CTD PMID:30606963
- IL6 (interleukin 6): ISO PMID:9566989

Identifier: DOID:9003737
Synonyms: Ascorbic Acid Deficiencies; Vitamin C Deficiencies; Vitamin C Deficiency
Parent terms: is a Avitaminosis
